Phenotype: Increased mean corpuscular hemoglobin concentration
Species: Homo sapiens
Database: Human Phenotype Ontology gene annotations
Description: An elevation over the normal range of the average amount of hemoglobin per red blood cell (27 to 31 picograms/cell).
Identifier: HP:0025548
Synonyms: Increased MCH; Increased MCHC; Increased mean corpuscular haemoglobin; Increased mean corpuscular haemoglobin concentration; Increased mean corpuscular Hb concentration
Parent terms: is a Abnormal mean corpuscular hemoglobin concentration

Genes with this phenotype in their diseases (17):
- ANK1 (ankyrin 1): Hereditary spherocytosis (ORPHA:822, frequent)
- DBR1 (debranching RNA lariats 1): Trichothiodystrophy (ORPHA:33364, occasional)
- KCNN4 (potassium calcium-activated channel subfamily N member 4): dehydrated hereditary stomatocytosis 2 (OMIM:616689, 4/4); Dehydrated hereditary stomatocytosis (ORPHA:3202, occasional)
- EPB42 (erythrocyte membrane protein band 4.2): Hereditary spherocytosis (ORPHA:822, frequent)
- AARS1 (alanyl-tRNA synthetase 1): Trichothiodystrophy (ORPHA:33364, occasional)
- SLC4A1 (solute carrier family 4 member 1 (Diego blood group)): Dehydrated hereditary stomatocytosis (ORPHA:3202, occasional); Hereditary spherocytosis (ORPHA:822, frequent)
- GTF2E2 (general transcription factor IIE subunit 2): Trichothiodystrophy (ORPHA:33364, occasional)
- SPTB (spectrin beta, erythrocytic): Hereditary spherocytosis (ORPHA:822, frequent)
- RNF113A (ring finger protein 113A): Trichothiodystrophy (ORPHA:33364, occasional)
- SPTA1 (spectrin alpha, erythrocytic 1): Hereditary spherocytosis (ORPHA:822, frequent)
- TARS1 (threonyl-tRNA synthetase 1): Trichothiodystrophy (ORPHA:33364, occasional)
- MPLKIP (M-phase specific PLK1 interacting protein): Trichothiodystrophy (ORPHA:33364, occasional)
- GTF2H5 (general transcription factor IIH subunit 5): Trichothiodystrophy (ORPHA:33364, occasional)
- ERCC2 (ERCC excision repair 2, TFIIH core complex helicase subunit): Trichothiodystrophy (ORPHA:33364, occasional)
- ERCC3 (ERCC excision repair 3, TFIIH core complex helicase subunit): Trichothiodystrophy (ORPHA:33364, occasional)
- CARS1 (cysteinyl-tRNA synthetase 1): Trichothiodystrophy (ORPHA:33364, occasional)
- PIEZO1 (piezo type mechanosensitive ion channel component 1 (Er blood group)): dehydrated hereditary stomatocytosis with or without pseudohyperkalemia and/or perinatal edema (OMIM:194380); Dehydrated hereditary stomatocytosis (ORPHA:3202, occasional)
